energy homeostasis pathway
Rattus norvegicus, Rat Genome Database Pathway Ontology annotations

Those pathways involved in the balance between energy uptake and energy expenditure. Disturbance of this equilibrium has been linked to various conditions including obesity.

Identifier: PW:0000357
Parent terms: is a homeostasis pathway
Child terms with annotated genes: citric acid cycle pathway (31); insulin signaling pathway (159); mTOR signaling pathway (126); altered energy homeostasis pathway (13); leptin system pathway (13); melanocortin system pathway (24); ghrelin system pathway (2); adenosine monophosphate-activated protein kinase (AMPK) signaling pathway (23); oxidative phosphorylation pathway (124)
Further genes annotated only to more specific terms: 429
Evidence codes: IDA direct assay; TAS traceable author statement

Genes annotated directly (2):
- Lepr (leptin receptor): TAS PMID:11102451
- Lep (leptin): IDA PMID:12058043
